# External cuneate nucleus

Organism: Mus musculus (genes given as human orthologs)
Source: Harmonizome dataset Allen Brain Atlas Adult Mouse Brain Tissue Gene Expression Profiles
Set type: tissue
Association: gene-tissue associations by differential expression of gene across tissues
Measurement: gene expression by in situ hybridization

High expression (645):
MVB12B, LAMA1, RGP1, ARL4C, PROP1, LRRC3C, TIMM21, ELMOD2, SMIM19, TTC9, INSR, B9D1, POLR2F, ITGAX, TRIM72, BRCA1, GMNN, ADPRM, IL21R, KIAA2013, HOXA5, ITPR2, OCEL1, MTO1, SMC1A,
NOD1, SIGLEC8, ZCCHC2, LOC100129361, TAS2R46, MRPL10, CBLIF, ST13, NR1H2, PKP1, SLCO1B3, MMP2, C3orf62, RFT1, KCNJ11, MUTYH, LOC390937, PJVK, GADD45GIP1, ADAM32, OLR1, DLX4, LPCAT2, FUCA1, NAXE,
CACNA1S, FES, DMXL1, ASB12, DAB2, IFFO1, MRPL34, ESS2, TFIP11, WDR44, WTAP, CALU, APOOL, DCAF15, WNT7A, SGCG, CTHRC1, ZNF146, GULP1, PLEKHM2, TSEN54, TRIM23, ITGA9, BMP10, ACSL5,
GHRH, VWF, ACBD3, KIF2B, C1QTNF12, SCRN2, CCDC42, TAF1C, SOCS5, ECI2, ANKRD9, ADAMTS3, SS18L2, SMCO2, AGAP1, ING3, SMAD6, RAB32, OSM, MRE11, KBTBD3, USP48, BATF2, MAT1A, TMEM80,
MAP1LC3A, HPD, SEC14L4, NRG2, FKBP2, IRAK1BP1, ZNF566, B2M, SP7, DYNLT1, STPG3, SAXO6, CREB3L1, MAPKBP1, ZSCAN5B, VAMP8, RNF223, MSANTD3, TEX264, HEATR5B, MAP2K7, OTUD6B, STK39, PTRHD1, UBN2,
HEPACAM2, EXOC2, SEPTIN12, MXRA8, SMIM1, UBE2R2, FRY, CACNA2D4, DCUN1D5, ACRBP, SLC7A2, FANCM, PIGO, ADAM7, LOC101928220, TTC33, EIF5B, TMEM65, USP34, PRDX5, KCNRG, C9orf50, HR, CCDC68, PRICKLE3,
OCSTAMP, QTRT2, PPP1R18, BABAM1, OTX2, MGMT, CD70, JAKMIP2, GSKIP, RHOF, ATG3, NAALADL1, ARHGEF10L, FUT9, CD2AP, ZNF780B, INTS6L, CYGB, ZNF787, KNOP1, OOEP, FILIP1L, CDNF, SEC16B, CFAP69,
TMEM169, APC, PPP2R5B, IL17D, FSD1, ARL6IP6, OR51E1, HMX1, TRADD, DNAJC12, PTRH1, DUSP28, FBXO24, KRABD3, GPR157, ZBTB18, KMT2A, PTPRC, IRX2, TRPV4, CHPF, MED20, RASSF3, RNF213, CTBS,
ACACB, SH2D1A, MAZ, FEZ2, HAGH, PHF8, SFR1, HAT1, DEF6, CPN2, CEP295, BPNT1, KLHL40, TMEM145, SPAG4, UBTD1, RXFP4, FDXR, SIAH2, PLEKHO1, UROS, SCN8A, LYZ, COL4A6, N4BP3,
FBXO5, LRIT2, ALMS1, SLC45A4, ATP6V1G3, NRSN1, ACAA2, FGFR1, ARHGAP10, BTBD2, ERICH6, RPF1, DYNC2LI1, RWDD1, LYZL6, MFSD8, CCDC174, RPRD2, DCP2, VCL, KRT40, TYSND1, ARFGEF1, TMEM81, NCCRP1,
DDX51, BCOR, DGAT1, CERS6, PGP, SLC25A25, RUVBL2, FOLR1, ZNF444, BOLA3, HSD17B7, VIRMA, KDM6B, PLA2G4D, ZIK1, SFTPC, MAX, INKA1, VDAC1, TTK, ARHGDIB, YTHDF3, TMPRSS5, HIKESHI, NICN1,
GPCPD1, PKD1L3, CFAP52, ORC1, NSD1, ZBTB25, HIPK3, RRN3, KIF6, PTGER1, PEX10, DRC7, FAM163A, FBN1, BABAM2, GSC, ABCA4, ODF1, VSIG10, SGK1, CNTN6, PLEKHN1, C1QBP, DTWD2, RP1,
SPOP, KLF12, SLC6A16, TMEM267, OSER1, CHRNG, MGRN1, ECRG4, CPVL, KCTD8, LSP1, CST3, TYW2, CCR7, CLUH, TIMP4, FITM2, TBC1D4, SPRR3, ZNF711, KCNG2, CENPC, KHNYN, EFEMP1, TRARG1,
ITGB1BP2, NEK9, A2M, MYBPC3, SIPA1L2, HVCN1, KCNJ1, PI16, RAD23A, KRT26, ZNF526, SELENOI, TYMS, CFH, DIS3, ACBD4, VN1R4, PRXL2A, ABCA7, NDST4, EPC1, EIF2A, NT5C1B, RPRD1B, P2RY2,
ZNF385B, WFDC8, AIG1, ST8SIA1, NAF1, ZNF208, CD151, SIT1, NDUFA10, PRRG2, CDCP1, PCDHAC2, TAS2R1, ATP9A, FYTTD1, MVB12A, DIDO1, SNX25, ACOT4, TM2D1, RDH14, AARD, TECRL, ATXN7, NFKBID,
PSTK, CSDE1, ADGRE5, IL7, GUCY2D, FAM107A, ZC3HAV1L, EXOC3L2, CPT1A, IGFBP2, PYCR1, VTN, LGALS3BP, XPA, GRSF1, RO60, OR11A1, EHMT2, RPP30, ATN1, FAM107B, TTC1, SLC35C1, FRMD5, TCIRG1,
KCNJ13, LLGL1, NAT2, TYW5, TMEM174, DIAPH1, CPA2, SLC35G1, DNTTIP1, DNMT3B, EN2, CLEC4F, TCN2, SIK3, PITRM1, FGFR2, SHB, CSN3, LIPF, PAX7, NELFB, C4orf51, URGCP, MBNL1, DEXI,
DEPDC5, MEIOB, GPR107, SMIM20, ARHGAP29, ACR, TTC29, MRPS6, MLXIP, RNF34, DRC2, MECR, CDH15, NUB1, NEK4, DPF3, SPDYA, PEBP1, CCR4, LTAP1, FERMT3, KCNK6, GLIS2, PLCG1, PHLDB2,
NUFIP2, G6PC3, VPS50, NFATC2, WDR64, KMT5A, CA5B, AREG, ANKRD27, LRRC75B, HMCN1, MARF1, TREX2, PANX2, ADIPOR1, HOXA2, MIA3, TOMM22, ARHGAP35, KLF11, FLT4, DPPA5, SLC25A33, CCPG1, MYLK4,
TDP2, POR, SYMPK, C5orf15, IQGAP3, ADAMTSL1, EHD2, LRRC43, LOC101929469, ABCC10, STRN3, POGLUT1, MAP3K9, ANGPTL2, TRPM3, COL9A3, DNAJB14, CNOT11, IGFBP7, CYP4F2, PRIMPOL, EMG1, KCNC1, BTNL9, ZNF605,
IKBKG, SMAD7, INTS6, CBLL1, NDUFA12, MRPL54, MRPL3, ADAM9, SLC1A6, WWOX, STX6, TC2N, RNF168, CUL3, ZCCHC24, CUEDC2, VGLL1, C1QTNF5, MYO5C, NCR1, MAGEA10, CNTD1, TMEM102, AHDC1, HECTD1,
PSEN2, ASB10, C1GALT1C1, KLHDC7A, RIC3, NIPAL1, CAT, POLM, PPP2R2D, TRAPPC8, NT5C3B, PARP10, INPP5E, FASTKD2, VWA2, FSIP1, LYSMD1, PTPRCAP, SALL4, DNAJC25, STK17B, FAM117A, ZNF326, MYO6, SPTB,
FAM228B, MEX3D, MINAR1, MYPOP, AGTRAP, VPS41, KCNMB3, ZKSCAN1, EIF3E, PHRF1, GFY, WDR81, MCC, SCN4A, GPR183, RASSF4, ALS2CL, PCP2, STRA6, PRKAA1, STK31, SELE, ST3GAL2, CRHR1, TP53INP2,
DUSP5, LAMTOR3, AKT1S1, TBC1D2, NKIRAS1, CLDN1, OR3A3, PPIL4, OR51T1, HDHD3, IMP4, GP2, UGT8, ASXL2, NABP1, KIAA0040, EPC2, BICDL1, MTMR7, ARHGAP30, HOXC4, TMEM232, UGGT1, FOXD2, MORF4L1,
SLC43A3, CERK, HOXB5, SRRM4, POFUT4, ENO3, APLN, TIMM9, BICD2, RSL1D1, CADM3, C5orf47, SRRT, RAB5B, TMEM230, TRMT2B, MTERF3, JMJD6, DELE1, KIAA1614, STARD13, SHC4, OR13G1, FBXO7, PREX2,
TNFRSF1A, CDK12, SUN2, DDX28, NOXRED1, ACOT2, RPS4Y1, CEP250, SAMD15, NOBOX, SOS1, TPST2, HEXIM2, GPX2, AEN, MYBL1, HTRA3, PLA2G2D, ZIC3, SLC19A1

Low expression (570):
COMMD3-BMI1, POC1A, SMPD4, UBE2G2, NCK2, ENOX1, FTSJ3, ATP11B, TXNDC11, BCAT2, SHMT1, RTN4RL1, RTCB, EIF4ENIF1, RAD54L, HNMT, TRIB2, ASPDH, TARS1, ARID1B, MANSC1, SLTM, HNRNPD, PARD3, TSPAN10,
EIF3M, TGFBR1, FERMT1, TP53RK, ZFP42, GAS2L1, AP5M1, P4HA1, PPRC1, PLOD2, ARR3, C19orf47, ARID3B, PDLIM5, MED7, CNOT6L, LMBRD1, BTBD3, SSX2IP, SLC36A2, MYG1, NFYB, LIX1, IFT56, CRIM1,
XYLT2, CINP, GCH1, EGLN2, SSR3, MND1, CASP7, AMACR, NEMP1, MMP17, KDM4B, HOOK1, SNX11, HYAL1, STARD7, POU2F1, NAA60, CRY2, PSMD3, GNPAT, ILF2, HSF2, RPS15, CNOT10, VPS28,
POGLUT2, PROX1, UTP15, TRMT6, GMEB1, BCL2L2, UBE2H, ANXA13, TBC1D13, RBM6, WDR5, SLC12A7, EXOSC2, TMEM185B, ANKMY2, TMEM160, REG1A, IFT38, RASAL1, MAP2K2, FBXL6, ADAMDEC1, MTIF2, TOMM6, CNPY4,
MRPL32, CCKBR, CLEC1B, RNPC3, MYPN, PWP1, NSF, TGFB1, ZFYVE19, LLGL2, CPNE7, GAS2L3, YIPF5, SEC63, SBDS, RUNX3, MTERF4, NR3C1, FCF1, SIDT1, COMMD10, RPS21, MYO9B, GTF3C5, GALNT18,
USP21, TIMM17B, TRPS1, RSBN1, ZXDC, LSM14A, PRR12, ANAPC4, NARS2, DDX39A, PELI1, WDR74, NEDD8, HSD3B7, NOC2L, NUCB2, SRPX2, MICAL1, TMEM248, TMEM161B, HOOK3, NEK7, ABHD14B, CLYBL, CDH4,
ZNF644, EXOC7, EMC3, RALYL, CCDC28A, CYB5R4, AQP5, ADPGK, IYD, SPSB2, SFXN2, FCSK, RFC4, TEX38, FAM234B, GPS1, CSNK2A1, EXOSC7, PKHD1, RNF121, LRRC3B, ZNF639, SLC15A2, PTRH2, WDHD1,
STRA8, MRPS31, SECISBP2L, CYB5B, PIP5K1B, GRHPR, FOXD4, NELFE, FANCE, RING1, PXK, CBR3, MFSD6L, ALKBH3, ABI2, GNG4, ZBTB2, ANAPC16, MMADHC, CYP46A1, FOXB1, CTDSPL2, SSBP4, COMT, EIF2S1,
SGCZ, PARP8, PTGER2, RAB24, AP3B1, ANKRD46, WFDC1, BARX2, TMEM82, CMSS1, FERRY3, MRPL27, EEF1G, CRIPTO, CHRM4, DCTN6, CCR8, PROC, DKK2, RETN, TUBG2, UBE2A, DYNC1LI1, RALGPS2, PHF14,
RFC3, MBL2, FAH, CNMD, RCC1, FCER2, OLFML1, RNPS1, YJU2, CD86, MIOX, MAST3, KLK12, RPL5, PLPPR5, MRPS23, BCCIP, VKORC1, NEGR1, NME4, ALG9, OSGEP, RAB27A, GFPT2, PRR9,
TMEM175, ANKRD10, ING2, KANSL1, TMEM183A, POLB, PTPDC1, RMND1, PCDHA2, CNIH3, DNAAF5, ATP6V1E1, PICK1, NT5C, TMEM79, MTMR6, GPR4, ARF3, RAMP1, ANGEL2, RPL3L, TNR, SH3GL3, BACE2, NSUN4,
SAA1, EPM2AIP1, PSME1, CRISP2, CSGALNACT1, MACIR, CBX5, HTR3A, KCNV2, CDKN2B, SRPK3, CDC42EP2, EXTL3, OSGIN1, HNRNPM, ZDHHC5, TLR9, TRAPPC6B, INMT, BTG3, ZPR1, SREK1, SGO2, YWHAZ, MED27,
MYD88, POU2AF1, ERO1A, FGF3, DNMT3L, ERP44, SAR1A, DCXR, OR52I2, MAS1, IL10RB, POMGNT2, PDILT, GJB4, NME7, C11orf96, TCHHL1, HRAS, OR2T8, SLFN5, TACR1, PPM1M, SLC25A35, ZMAT5, DNAJB13,
NUDT1, FABP5, CCNG1, KCNB1, ROPN1L, ARL6, REEP3, IKZF4, NXNL1, RPS3, MIS12, ABHD17C, DOHH, GCNT1, CD68, CYBB, ZFP3, OR52D1, DYNC2H1, LTF, HPCAL4, USP4, LARP1, PDE4B, RPP25,
CATSPERG, NLGN3, CENPM, TMLHE, ASB7, POLR2H, HHIPL1, HPS1, CLBA1, CPA5, YIPF4, ZNF365, LRFN2, EXOSC10, UBE2K, RAB23, PNMA2, SYT17, EVC, ZNF280D, SPCS1, EIPR1, HBS1L, TRMT2A, CSNK1E,
TMCC3, AADAC, EFCAB11, CD79A, EPHA2, GDF5, UQCRC1, PRNP, TAPBPL, OR4E2, MTRF1L, DPEP3, GSTO2, PUSL1, XPO1, ZAP70, KANK3, ADNP2, MACROH2A1, NOB1, MRNIP, FYN, KRT36, ASF1A, LZIC,
CAAP1, VPS52, EI24, PEX12, TACC3, PROKR1, FRAT1, THAP1, USP42, SMTNL2, APBA3, GTF2A2, TUBGCP3, HINT3, ALG3, ARPC1A, IGF2BP1, NRAS, LRRC40, RER1, CATSPERZ, SDS, ACP7, PDIA2, RHOBTB2,
BEX1, CMTR1, SYTL4, PUS7, PAPOLG, SLC16A13, ANAPC13, CMKLR2, PIN4, SOX2, ARHGEF16, MGAT4A, JARID2, MCRIP1, MRPL35, TLCD4, EEF1B2, CCNB1, ATP6V0A4, HSD17B10, PCDH18, CD247, TRPT1, FBXL19, GABRB1,
RASSF7, KCNK10, ATG13, NME3, RASSF1, MIOS, WDR47, PQBP1, NR2F1, WWP2, DPPA4, XXYLT1, UTP4, ACKR2, CNR2, NNMT, PPP1R9A, METTL6, EXTL1, COL19A1, ENKD1, TRPC6, SNRNP70, LYRM2, MRPS34,
TMBIM6, TNPO3, GLOD5, GGA2, KBTBD11, SPRED1, FANCI, EBP, RANBP1, RAB3C, PTH2R, CMAS, TNFSF18, TMED1, CTSS, DHFR, CNOT1, PHOSPHO2, BLCAP, FBP2, RSU1, WRNIP1, KLK7, TBCE, GRIN3B,
AP3D1, CRYL1, MPHOSPH6, MARCKSL1, NANS, TFAP2D, LSM11, MEOX1, CARM1, NBR1, GCAT, BBS1, STMN1, QPCT, DNAJC4, AIMP2, TBX6, VIPR2, CDH8, TIPE3, COX7A2, SDCCAG8, CYP17A1, RUFY4, HHAT,
ATAD1, HLCS, NR2C1, RNF2, MARK4, ECT2, CHAC2, STXBP3, GARNL3, RIN1, SUCO, IL13RA1, KRI1, KDF1, BTK, COG2, SMYD5, MPO, ZC3H12B, ARFGAP3, SCML4, ADAM12, DAB1, CYC1, PPA2,
IL1R2, KMT5C, PRKAG2, RNFT2, ZFYVE1, AQP3, MRPL30, FBXO45, ZNF565, OR6A2, POMC, UBASH3A, EDDM3B, RPRM, CCDC117, ZCCHC17, ALDH18A1, MTFR1L, GAMT, FIS1
